Organism: Homo sapiens
Source: DisGeNET, curated associations
Class: Disease or Syndrome

Associated genes (10):
- SOD2 (superoxide dismutase 2): score 0.31; CTD; 1 papers
- ADORA1 (adenosine A1 receptor): score 0.30; CTD; 1 papers
- BAD (BCL2 associated agonist of cell death): score 0.30; CTD; 1 papers
- C3 (complement C3): score 0.30; CTD; 1 papers
- CASP9 (caspase 9): score 0.30; CTD; 1 papers
- ILK (integrin linked kinase): score 0.30; CTD; 1 papers
- SOD1 (superoxide dismutase 1): score 0.30; CTD; 4 papers
- HTRA2 (HtrA serine peptidase 2): score 0.30; CTD; 1 papers
- CYCS (cytochrome c, somatic): score 0.30; CTD; 1 papers
- NDRG2 (NDRG family member 2): score 0.30; CTD; 1 papers

Disease: Transient Cerebral Ischemia
UMLS: C0917805
